Organism: Homo sapiens
Source: Harmonizome dataset HMDB Metabolites of Enzymes
Set type: metabolite
Association: protein-metabolite associations by manual literature curation
Measurement: association by literature curation

Genes (34):
PLB1 CPT2 DGAT1 MTTP APOA5 DGAT2 APOE CES1 PNPLA4 LIPA CPT1A LIPF MOGAT2 MOGAT1 APOC3 APOA1 SLC27A1 MGLL CD36 PNLIPRP2 PNLIPRP1 MOGAT3 APOA4 LIPC LIPG
LIPE CPT1B P4HB CEL LPL PNPLA3 CETP PNLIP APOB

Set: TG(20:3n6/20:3n6/22:4(7Z,10Z,13Z,16Z))
Link: http://www.hmdb.ca/metabolites/HMDB53872
